Organism: Schizosaccharomyces pombe
Source: PomBase single-locus phenotype annotations

Genes whose perturbation gives this phenotype (2):
- nem1 (Nem1-Spo7 phosphatase complex catalytic subunit Nem1): nem1delta (deletion, microscopy) PMID:35354597
- nup132 (nucleoporin, WD repeat Nup132): nup132delta (deletion, microscopy) PMID:35354597

Phenotype: increased nuclear pore complex clustering
A physical cellular phenotype observed in the vegetative growth phase of the life cycle in which the nuclear pore complexes are more clustered together than normal.
Identifier: FYPO:0008171
Parent terms: is a cellular physical quality phenotype during vegetative growth
